# PMC8687553-pone.0261191.s009.xlsx-KLF4-related-Unnamed 0 KLF4

Organism: Homo sapiens
Source: Enrichr library Rummagene transcription factors
Set type: gene sets mined from supplementary tables of open-access papers
Resource: https://rummagene.com/

Genes (90):
- ALPG (alkaline phosphatase, germ cell)
- ALPI (alkaline phosphatase, intestinal)
- ALPL (alkaline phosphatase, biomineralization associated)
- ALPP (alkaline phosphatase, placental)
- APOE (apolipoprotein E)
- ATG7 (autophagy related 7)
- ATOH1 (atonal bHLH transcription factor 1)
- BMP4 (bone morphogenetic protein 4)
- CA1 (carbonic anhydrase 1)
- CCN4 (cellular communication network factor 4)
- CCNB1 (cyclin B1)
- CCND1 (cyclin D1)
- CCND2 (cyclin D2)
- CCNE1 (cyclin E1)
- CCNE2 (cyclin E2)
- CDH1 (cadherin 1)
- CDK2 (cyclin dependent kinase 2)
- CDKN1A (cyclin dependent kinase inhibitor 1A)
- CDKN1B (cyclin dependent kinase inhibitor 1B)
- CDKN1C (cyclin dependent kinase inhibitor 1C)
- CDX2 (caudal type homeobox 2)
- CEBPB (CCAAT enhancer binding protein beta)
- CLDN5 (claudin 5)
- CLMP (CXADR like cell adhesion molecule)
- CTNNB1 (catenin beta 1)
- CYP11A1 (cytochrome P450 family 11 subfamily A member 1)
- CYP1A1 (cytochrome P450 family 1 subfamily A member 1)
- DLK2 (delta like non-canonical Notch ligand 2)
- DMP1 (dentin matrix acidic phosphoprotein 1)
- EFNB1 (ephrin B1)
- EFNB2 (ephrin B2)
- EFNB3 (ephrin B3)
- ELK3 (ETS transcription factor ELK3)
- ESR1 (estrogen receptor 1)
- FRAT1 (FRAT regulator of Wnt signaling pathway 1)
- FZD1 (frizzled class receptor 1)
- GATA4 (GATA binding protein 4)
- GHRL (ghrelin and obestatin prepropeptide)
- GPA33 (glycoprotein A33)
- HDC (histidine decarboxylase)
- HSP90AA1 (heat shock protein 90 alpha family class A member 1)
- HSP90AA4P (heat shock protein 90 alpha family class A member 4, pseudogene)
- HSP90AB1 (heat shock protein 90 alpha family class B member 1)
- HSP90AB3P (heat shock protein 90 alpha family class B member 3, pseudogene)
- HSP90B1 (heat shock protein 90 beta family member 1)
- HSP90B2P (heat shock protein 90 beta family member 2, pseudogene)
- HSPA8 (heat shock protein family A (Hsp70) member 8)
- IL10 (interleukin 10)
- IL6 (interleukin 6)
- KLF4 (KLF transcription factor 4)
- KLF5 (KLF transcription factor 5)
- KLF6 (KLF transcription factor 6)
- KREMEN1 (kringle containing transmembrane protein 1)
- KRT13 (keratin 13)
- KRT19 (keratin 19)
- KRT4 (keratin 4)
- LAMA1 (laminin subunit alpha 1)
- LAMA3 (laminin subunit alpha 3)
- LDLR (low density lipoprotein receptor)
- LRP5 (LDL receptor related protein 5)
- MAP1LC3A (microtubule associated protein 1 light chain 3 alpha)
- MFN2 (mitofusin 2)
- MYOCD (myocardin)
- NEUROG3 (neurogenin 3)
- NHERF1 (NHERF family PDZ scaffold protein 1)
- NOS3 (nitric oxide synthase 3)
- NOTCH1 (notch receptor 1)
- OCLN (occludin)
- ODC1 (ornithine decarboxylase 1)
- ONECUT1 (one cut homeobox 1)
- PAX6 (paired box 6)
- PDGFRB (platelet derived growth factor receptor beta)
- PFKP (phosphofructokinase, platelet)
- PPARG (peroxisome proliferator activated receptor gamma)
- PPP2R5D (protein phosphatase 2 regulatory subunit B'delta)
- RHOU (ras homolog family member U)
- SLC39A4 (solute carrier family 39 member 4)
- SLC46A1 (solute carrier family 46 member 1)
- SLURP1 (secreted LY6/PLAUR domain containing 1)
- SP1 (Sp1 transcription factor)
- TAGLN (transgelin)
- TEAD4 (TEA domain transcription factor 4)
- TGFB1 (transforming growth factor beta 1)
- TIMP1 (TIMP metallopeptidase inhibitor 1)
- TIMP2 (TIMP metallopeptidase inhibitor 2)
- TJP1 (tight junction protein 1)
- TP53 (tumor protein p53)
- TRH (thyrotropin releasing hormone)
- WNT16 (Wnt family member 16)
- YAP1 (Yes1 associated transcriptional regulator)

Study: PMC8687553
